GO term: propionyl-CoA catabolic process
Species: Homo sapiens
Database: Gene Ontology annotations
Description: The chemical reactions and pathways resulting in the breakdown of propionyl-CoA.
Identifier: GO:1902859
Synonyms: propionyl-CoA breakdown; propionyl-CoA catabolism; propionyl-CoA degradation
Parent terms: is a fatty-acyl-CoA catabolic process; is a propionyl-CoA metabolic process
Aspect: biological process
Evidence codes: IBA biological aspect of ancestor; IEA electronic annotation; ISS sequence or structural similarity

Genes annotated directly (3):
- MMUT (methylmalonyl-CoA mutase): involved in, IBA
- NUDT8 (nudix hydrolase 8): involved in, ISS
- NUDT7 (nudix hydrolase 7): involved in, ISS; IEA
